Disease: Leber congenital amaurosis 17
Species: Danio rerio
Database: Alliance of Genome Resources disease annotations
Description: A Leber congenital amaurosis that has material basis in mutation in the GDF6 gene on chromosome 8q22.
Identifier: DOID:0110217
Synonyms: LCA17
Parent terms: is a autosomal recessive disease; is a Leber congenital amaurosis
Evidence codes: IEA electronic annotation

Associated genes (2):
- gdf6a (growth differentiation factor 6a): implicated via orthology, IEA based on GDF6 (Hsa)
- gdf6b (growth differentiation factor 6b): implicated via orthology, IEA based on GDF6 (Hsa)
